GO term: neuromuscular junction of somatic muscle
Species: Drosophila melanogaster
Database: Gene Ontology annotations
Description: A neuromuscular junction in which the target muscle cell is a somatic muscle cell, such as those found in nematodes and arthropods.
Identifier: GO:0098527
Parent terms: is a neuromuscular junction
Aspect: cellular component
Evidence codes: IDA direct assay

Genes annotated directly (3):
- Dysb (Dysbindin): located in, IDA PMID:25972187
- Rab3-GEF (Rab3 GDP-GTP exchange factor): located in, IDA PMID:27022630
- comt (comatose): located in, IDA PMID:25972187
